# Remoxipride

Organism: Homo sapiens
Source: DSigDB
Evidence: PubChem bioassay activity

Targets (2):
- CYP2D6 (cytochrome P450 family 2 subfamily D member 6 (gene/pseudogene)): Potency 0.1995 uM
- TDP1 (tyrosyl-DNA phosphodiesterase 1): Potency 29.8554 uM; Potency 33.4983 uM
